Organism: Homo sapiens
Source: Probes & Drugs

Targets (4):
- MERTK (MER proto-oncogene, tyrosine kinase): biochemical pActivity 8.74
- FLT3 (fms related receptor tyrosine kinase 3): biochemical pActivity 8.0
- GAS6 (growth arrest specific 6): biochemical pActivity 6.98
- TYRO3 (TYRO3 protein tyrosine kinase): biochemical pActivity 6.57

Compound: UNC2250
